GO term: mRNA modification
Species: Aspergillus nidulans FGSC A4
Database: Gene Ontology annotations
Description: The covalent alteration of one or more nucleotides within an mRNA molecule to produce an mRNA molecule with a sequence that differs from that coded genetically.
Identifier: GO:0016556
Parent terms: is a RNA modification; is a mRNA metabolic process
Child terms with annotated genes: mRNA pseudouridine synthesis (5)
Aspect: biological process
Evidence codes: IEA electronic annotation

Genes annotated directly (1):
- ANIA_00247 (ribosome biosynthesis protein KRE33): involved in, IEA

Further genes annotated to more specific terms (5):
- ANIA_06165 (pseudouridine synthase PUS2)
- ANIA_00072 (pseudouridine synthase PUS4)
- ANIA_03170 (pseudouridine synthase DEG1)
- ANIA_00984 (pseudouridine synthase PUS7)
- cbf5 (pseudouridine synthase swoC)
